GO term: sister chromatid biorientation
Species: Canis lupus familiaris
Database: Gene Ontology annotations
Description: The cell cycle process in which sister chromatids establish stable attachments to microtubules emanating from opposite spindle poles.
Identifier: GO:0031134
Synonyms: chromosome biorientation; sister kinetochore biorientation
Parent terms: is a attachment of spindle microtubules to kinetochore; part of sister chromatid segregation
Aspect: biological process
Evidence codes: IBA biological aspect of ancestor; IEA electronic annotation

Genes annotated directly (1):
- CHAMP1 (chromosome alignment maintaining phosphoprotein 1): involved in, IBA; IEA
